Compound: WAY-299018
Species: Homo sapiens
Database: Probes & Drugs

Targets (7):
- KDM4E (lysine demethylase 4E): biochemical pActivity 5.95
- HPGD (15-hydroxyprostaglandin dehydrogenase): biochemical pActivity 4.6
- ALDH1A1 (aldehyde dehydrogenase 1 family member A1): biochemical pActivity 5.45
- HSD17B10 (hydroxysteroid 17-beta dehydrogenase 10): biochemical pActivity 5.4
- UBA2 (ubiquitin like modifier activating enzyme 2): biochemical pActivity 4.53
- SAE1 (SUMO1 activating enzyme subunit 1): biochemical pActivity 4.53
- TSHR (thyroid stimulating hormone receptor): biochemical pActivity 4.8
